Organism: Homo sapiens
Source: Harmonizome dataset COMPARTMENTS Text-mining Protein Localization Evidence Scores
Set type: cellular component
Association: protein-cellular component associations from automated text-mining of biomedical literature
Measurement: association by text-mining

Genes (700):
CD4, ERVW-1, CCR5, PDGFB, CWC15, PHF12, CD79A, APOBEC3G, TRIM5, MMP11, GYPC, CDSN, PPIA, ACKR1, GP5, ERF, IGHV3-30, CENPV, KRAS, NPTN, CD209, IL2, GSTM1, SP6, HBZ,
PIM2, TAT, MYC, GLB1, IFNA1, FURIN, SEC24B, GP2, CPM, ARF1, RNASEH2A, TACSTD2, PIM1, RAF1, CDA, CD81, MRPL58, HLA-A, MX1, CDKN2A, COLQ, SEC13, PIM3, ERV3-1, TMC6,
NECTIN1, HBG1, SH2D3A, SH2D3C, DUT, SLC10A3, BZW1, NUPR1, CD34, CD46, ACOT1, HLA-B, CLEC10A, NTSR1, BST2, CLEC4M, SRC, CXCR4, CPN1, GSTA1, GSTA3, GSTA2, GSTA4, DAXX, HBE1,
EXOSC4, ZNF17, LMLN, PPEF1, SERPINH1, PDE6D, TNF, HSPD1, BRD3, CRYGD, TNFRSF14, CD3D, SOS1, HLA-C, ZNF185, MYB, ZNF195, STRBP, CAV1, GRN, CD7, TMEM154, APOBEC3H, HSPA4, RNASE1,
KNTC1, CACNA2D4, PIP, PDPN, NSG2, ICAM3, PPBPP1, SEMG1, CXADR, BEAN1, SEC24C, SEC23A, ERVFRD-1, IRF3, PLVAP, ALPG, ALPL, ALPP, CD5, ENGASE, GUSB, LMAN1, TNPO3, TP53, GYPA,
DBT, BRD4, APOBEC3B, HNRNPA1, ZMYND10, DDX19B, MPLKIP, TFRC, RNASEL, MMP10, TICAM2, FRY, ALB, NAA30, IFNB1, CRLF1, XPR1, ZKSCAN7, PVR, PSIP1, TSPO, TSG101, SEC24D, S100A10, LYZ,
DNAH8, CD55, PUS3, DHFR, TRIM6, IL2RG, ABL1, GYPE, GFI1, GP6, EPOR, SLC25A20, ICAM1, ZNF274, ARFGAP2, ISG15, FAM20C, HOXB8, CCL3, ACTG1, IL3, LUZP6, ISG20, KLHL21, MOGS,
SRSF1, CCNT1, SH2D1A, RIGI, MIR363, LCK, NFIC, APOBEC3F, OXGR1, NFIA, HAS1, B2M, FCN3, SP100, MCM8, APOBEC3C, LPO, LRCH1, CXCL12, INTS1, C3orf18, ACTB, FGL2, NXT1, REV3L,
SRI, XPO1, NFIB, RHOBTB2, NFIX, LINC01587, NANP, TMEM51, SDC2, PLIN1, NECTIN2, IL2RA, OR1L1, CD38, SLC20A2, GPR15, CSF2, PIF1, CSF1R, CHORDC1, FRAT1, CTSL, MNX1, DEFA5, SEC23B,
CSN1S1, HSPA8, GPR162, THY1, DEFB106B, CAV2, F11R, DICER1, HOXA9, CARTPT, ANOS1, CLPS, CAMKV, FUT2, CANX, SEC31A, SLC43A1, IKBIP, FOXP3, NAA50, CDR2, KLF4, PCSK6, TRIM6-TRIM34, TRIM34,
IL6, ACE2, HS3ST5, MGAM, AP1M2, AHI1, DNMT3B, CREB1, CUL5, HDAC9, PCSK7, CR2, CPSF6, MOV10, YJU2B, PDLIM7, TIA1, SEC24A, CD19, IL4, CNTN2, ADA, EVI5, CTRL, SNAP91,
DOK1, STAT1, DNA2, SLC50A1, SERPINA5, TLR7, EPO, FTH1, PML, GOLPH3, HOXD9, AP2M1, TMBIM4, SRPRA, SPI1, TF, SFTPB, CCR3, DHRS2, ARFGAP3, TLR9, TOX4, TAF8, DMBT1, IFITM3,
TECRL, PRF1, NAA35, SAR1B, PPBP, FOS, FES, PGK1, AP3B1, TRIM28, FTL, GOLIM4, PPP1R14A, IL1B, FOXG1, CXCL10, CDR1, SP1, PILRA, TFF3, SHMT1, INS, SLC52A2, PRKN, F9,
SAMHD1, NPAT, MAGIX, CYB5R3, PLIN5, IMMT, ARF6, SAR1A, TCF3, CSNK2A1, RAB1A, HNRNPM, ANXA6, TRIM37, FGF4, IL7, FAM120B, BTK, SCG5, CR1, P4HB, PTPN2, APOBEC3D, IL10, FPR1,
RAB1B, LTB, NUP153, EEF1A1, TOP1, TMPRSS11A, PLIN2, VLDLR, SEC16B, SIGLEC1, NSF, NOG, LDLR, LATS1, IFNA2, LRBA, CDK5RAP1, DEFB104A, GLYATL1, REXO1L1P, HSP90AA1, GPANK1, VPS4A, FBXW4, RRM1,
SCARB1, IL16, CAVIN1, USH2A, CDK9, PRRC2A, IFNL3, CNTN3, PRAMEF20, SERINC5, ATM, ZIK1, CMTR2, EGFR, ERBB2, DHDH, ARF3, SNRPA, IL9R, MTR, ATG5, MKRN1, CTLA4, TMED3, PAGE1,
AKT1, LTV1, ZKSCAN8, ZRSR2P1, MBTPS1, SMIM7, OGT, KARS1, USF2, LTA, PRMT6, GAPDH, BRD2, RNASET2, SEC16A, TMEM11, ITGAL, SLC25A18, TYMS, COPG2, ICAM2, SOX4, CAPNS1, JUN, C1R,
SPTA1, PSG5, PIDD1, DNMT3A, PPIG, PMEL, IRF7, PRNT, HRAS, PRNP, EPHA2, HLA-DPB1, TPPP, CPD, NF1, DCTN2, ACP1, PDSS1, SCAI, EEF1A1P6, CPVL, MAN2A1, AP3D1, AGL, IRF6,
PSMD7, SETDB1, PRR11, HS3ST1, TGOLN2, YY1, IGHV3-9, TLR4, MST1R, WNT10B, HS1BP3, ATPAF1, MDFI, PLA2G1B, DNAJC6, CP, C4A, CD68, TBC1D20, TMEM140, GUK1, CUX1, ST6GALNAC1, LAMP1, NPC1,
RAP2B, BBOX1, TAPT1, CORO1A, TXN, FLT3, PBRM1, SPATA21, GGA1, AKAP13, GP9, DAND5, PLIN4, DYNLT1, ARHGAP17, OPRK1, SERP2, PBX1, RNASE6, F8, EVI2A, CDKN2B, DCTN1, CCR8, SRPX2,
CD82, MAPK1, HPS1, IDH1, CD27, PLIN3, PROS1, MXD4, IGHM, CALR, CASP3, NADK, NCAM1, HLA-DOB, IFNG, IL17C, FGF1, PHF1, PRDM14, DNAJB1, UNCX, CLEC1B, F2, TAF12, ZSCAN16,
STAB2, TOMM40L, ANK1, MIR93, ZNF80, TNFRSF8, IGLV6-57, JDP2, CD69, CDYL2, LMAN1L, H2AC20, H2AC18, H2AC19, CFTR, SERPINB3, CD63, DEFB127, DEFA1B, KITLG, RNF216, HMGA2, SNRNP200, AGAP1, B3GAT1,
CAV3, VBP1, GRSF1, DNAJC28, AP2B1, POLN, WARS1, SFTPD, PLCH2, DYNLT3, SP3, HOXA6, TSN, GAGE12F, NOTCH1, CD44, RABGGTB, BCL11A, ABHD5, DEFA1, GAGE12I, YIPF5, PABPC1, PDCD7, MMUT,
KCNAB2, NOS3, CD59, GZMB, COPE, HOXB4, HDX, ADGRL4, STX18, CCL3L1, SPTB, OTOS, IRF1, CLDN1, ANXA2, TXNL4B, CCL22, NUCLEOLIN, HDAC1, HPS3, CYTH1, PRKDC, GZMM, PRDX6, TRIM68,
OAS1, TBX6, CMKLR2, GPR62, NBAS, ATRAID, ABO, HM13, EFNB2, CSPG5, REPS2, TAP1, KLRC3, ARHGEF1, NELFCD, MASP2, LGSN, SERPINB1, IFITM1, PRKAR1A, EFNA5, DDN, MCAT, SAG, PPP2R1B,
CCL2, NPM3, NR3C1, SLC36A4, TLR3, USE1, SYTL3, IL1A, TLR2, DNTT, POMC, CHMP2A, KPNB1, DTYMK, REL, MGMT, JAG2, C11orf40, MIS18BP1, CD86, HLA-E, NRGN, KPNA2, LMNA, SDSL,
SGTA, CTSA, GGA2, RNASE2, NALF2, NECAB2, PPP1R10, BCKDHB, PODXL, AMFR, NUP214, DNM2, GIN1, CDK5R1, ZHX2, EIF2AK2, FASLG, PPT2, IFIT1, PRG4, PID1, RSPO1, FGGY, AKTIP, VARS1,
TRAC, PRSS21, IL31RA, SNX13, UNK, TLX1, BACH2, IL22RA2, TGFB1, IGF2BP1, FGFR2, AK7, ZFP91, CYP4F2, SPARC, MX2, PTPRC, PYM1, ATRX, TMPRSS13, NPVF, SHKBP1, SUSD4, LEP, CXCL9

Set: virion
The complete fully infectious extracellular virus particle. (Gene Ontology, GO_0019012)
